Organism: Rattus norvegicus
Source: Alliance of Genome Resources disease annotations
Evidence codes: IEA electronic annotation

Associated genes (2):
- Oca2 (OCA2 melanosomal transmembrane protein): implicated via orthology, IEA based on OCA2 (Hsa)
- Mc1r (melanocortin 1 receptor): implicated via orthology, IEA based on MC1R (Hsa)

Disease: oculocutaneous albinism type II
An oculocutaneous albinism that has material basis in an autosomal recessive mutation of the OCA2 gene on chromosome 15q12-q13.
Identifier: DOID:0070096
Synonyms: albinism 2; albinism II; Albinoidism; OCA2; OCA2-RELATED CONDITION; oculocutaneous albinism type 2
Parent terms: is a Nonsyndromic Oculocutaneous Albinism
